microRNA set: dehydrodolichyl diphosphate synthase activity (GO:0045547)
Species: Mus musculus
Database: miEAA, GO Annotations indirect mature

microRNAs (6):
mmu-miR-1298-5p, mmu-miR-26a-5p, mmu-miR-26b-5p, mmu-miR-3104-3p, mmu-miR-592-5p, mmu-miR-669n
